myositis
Mus musculus, Alliance of Genome Resources disease annotations

A myopathy characterized by muscle inflammation.

Identifier: DOID:633
Synonyms: focal myositides; Focal Myositis; Idiopathic Inflammatory Myopathies; Idiopathic Inflammatory Myopathy; Idiopathic Inflammatory Myositis; Infectious Myositides
Parent terms: is a myopathy; is a Inflammation
Child terms with annotated genes: polymyositis (54); inclusion body myositis (31); fibromyalgia (32); myositis ossificans (1); tendinitis (5)
Evidence codes: IEA electronic annotation; TAS traceable author statement

Associated genes (12):
- H2-Aa (histocompatibility 2, class II antigen A, alpha): implicated via orthology, IEA based on HLA-DQA1 (Hsa)
- Hgf (hepatocyte growth factor): marker via orthology, IEA based on HGF (Hsa)
- H2-K1 (histocompatibility 2, K1, K region): implicated, TAS (Tg(tetO-H2-K1)#Papl) PMID:10922072
- Il1rn (interleukin 1 receptor antagonist): marker via orthology, IEA based on IL1RN (Hsa)
- Ptpn22 (protein tyrosine phosphatase, non-receptor type 22 (lymphoid)): implicated via orthology, IEA based on PTPN22 (Hsa)
- Tnf (tumor necrosis factor): marker via orthology, IEA based on TNF (Hsa)
- Srsf1 (serine and arginine-rich splicing factor 1): marker via orthology, IEA based on SRSF1 (Hsa)
- H2-Eb1 (histocompatibility 2, class II antigen E beta): implicated via orthology, IEA based on HLA-DRB1 (Hsa)
- Il18 (interleukin 18): marker via orthology, IEA based on IL18 (Hsa)
- Fcgr4 (Fc receptor, IgG, low affinity IV): implicated via orthology, IEA based on FCGR3A (Hsa)
- H2-Eb2 (histocompatibility 2, class II antigen E beta2): implicated via orthology, IEA based on HLA-DRB1 (Hsa)
- H2-Ab1 (histocompatibility 2, class II antigen A, beta 1): implicated via orthology, IEA based on HLA-DQB1 (Hsa)

Further genes annotated to more specific terms (86):
Mmp9, Dag1, Hnrnpa2b1, Vcp, Ccl2, Lrp5, Myh4, Aars2, Myh8, Bmp4, Havcr2, Comt, Aars1, H2-Q4, H2-T23, H2-Q8, Csnk1a1, Msi1, Postn, Otulin, Tnfrsf1b, Eln, Tlr2, Myh1, Myh15,
H2-Q6, H2-M10.4, H2-D1, Gstm2, H2-M10.2, Ccr2, H2-M3, Gne, Fmod, Myh13, H2-Q10, Sod2, Thbd, H2-M2, Msi2, Slit2, Lta, Myh7, Anxa11, Mmp1a, Hnrnpab, H2-Q7, App, Angptl2, Hnrnpa3,
Tubg1, H2-Q1, Ifng, Tlr4, Il4, H2-Q2, H2-L, Tnfrsf1a, Hnrnpa1, Robo1, H2-M10.1, Stat4, Cd36, Vdr, C3, Myh7b, Egf, Mbl2, Fas, Myh3, Tlr9, Gstm6, Cx3cl1, Gstm1, Gstm3,
Pms1, Cat, Ccl12, Cfb, Cd40lg, Psmc5, Ccn2, Clu, Cd40, Myh6, Myh2
